Organism: Homo sapiens
Source: Harmonizome dataset HPO Gene-Disease Associations
Set type: phenotype
Association: gene-phenotype associations by mapping disease genes to disease phenotypes
Measurement: association by data aggregation

Genes (62):
- TMEM165 (transmembrane protein 165)
- EHMT1 (euchromatic histone lysine methyltransferase 1)
- SLC26A2 (solute carrier family 26 member 2)
- NFIX (nuclear factor I X)
- LINS1 (lines homolog 1)
- MGP (matrix Gla protein)
- PYCR1 (pyrroline-5-carboxylate reductase 1)
- RAB23 (RAB23, member RAS oncogene family)
- COL1A1 (collagen type I alpha 1 chain)
- FLNA (filamin A)
- BANF1 (barrier to autointegration nuclear assembly factor 1)
- RAI1 (retinoic acid induced 1)
- GLI2 (GLI family zinc finger 2)
- SMAD4 (SMAD family member 4)
- HDAC4 (histone deacetylase 4)
- SERPINH1 (serpin family H member 1)
- MEGF8 (multiple EGF like domains 8)
- FGFR2 (fibroblast growth factor receptor 2)
- COL2A1 (collagen type II alpha 1 chain)
- EFTUD2 (elongation factor Tu GTP binding domain containing 2)
- BMP4 (bone morphogenetic protein 4)
- CANT1 (calcium activated nucleotidase 1)
- SATB2 (SATB homeobox 2)
- FGFR1 (fibroblast growth factor receptor 1)
- SLC6A8 (solute carrier family 6 member 8)
- SETBP1 (SET binding protein 1)
- BUB1B (BUB1 mitotic checkpoint serine/threonine kinase B)
- RUNX2 (RUNX family transcription factor 2)
- AGL (amylo-alpha-1,6-glucosidase and 4-alpha-glucanotransferase)
- CILK1 (ciliogenesis associated kinase 1)
- FAM20C (FAM20C golgi associated secretory pathway kinase)
- MAN2B1 (mannosidase alpha class 2B member 1)
- POR (cytochrome p450 oxidoreductase)
- SIX3 (SIX homeobox 3)
- LMNA (lamin A/C)
- ERF (ETS2 repressor factor)
- UBE2A (ubiquitin conjugating enzyme E2 A)
- CCDC8 (coiled-coil domain containing 8 subunit of 3M complex)
- ZBTB20 (zinc finger and BTB domain containing 20)
- POMGNT1 (protein O-linked mannose N-acetylglucosaminyltransferase 1 (beta 1,2-))
- ROR2 (ROR family WNT receptor 2)
- PDE4D (phosphodiesterase 4D)
- POU1F1 (POU class 1 homeobox 1)
- LIFR (LIF receptor subunit alpha)
- FGFR3 (fibroblast growth factor receptor 3)
- SOST (sclerostin)
- COL11A2 (collagen type XI alpha 2 chain)
- FLNB (filamin B)
- COL1A2 (collagen type I alpha 2 chain)
- USB1 (U6 snRNA biogenesis phosphodiesterase 1)
- ATRX (ATRX chromatin remodeler)
- ATP6V0A2 (ATPase H+ transporting V0 subunit a2)
- KIF22 (kinesin family member 22)
- SP7 (Sp7 transcription factor)
- NF1 (neurofibromin 1)
- SHH (sonic hedgehog signaling molecule)
- WNT5A (Wnt family member 5A)
- HOXB1 (homeobox B1)
- LRP2 (LDL receptor related protein 2)
- PIGV (phosphatidylinositol glycan anchor biosynthesis class V)
- SEC23A (SEC23 homolog A, COPII component)
- LRPPRC (leucine rich pentatricopeptide repeat containing)

Gene set: midface retrusion
Posterior positions and/or vertical shortening of the infraorbital and perialar regions, or increased concavity of the face and/or reduced nasolabial angle. (Human Phenotype Ontology, HP_0011800)
Link: http://compbio.charite.de/hpoweb/showterm?id=HP:0011800
